Neuroendocrine carcinoma of the cervix
Homo sapiens, Enrichr library Rare Diseases GeneRIF ARCHS4 Predictions

Set type: genes associated with a disease
Resource: https://www.ncbi.nlm.nih.gov/gene/about-generif

Genes (200):
LYPD3 FLG POF1B EIF3B IFFO2 CHD4 U2AF2 LCE2B MICALL1 GJB2 AKT1S1 GANAB MTA2 CLDN1 DSC1 TRIM25 GJB5 SACK1G RAPGEFL1 MOGS DVL3 ZNF768 HNRNPL UBE2Z EIF4G1
PLA2G4F GTF3C1 GCN1 HNRNPUL2 SPINT1 APH1A AKT1 GRHL3 DSG3 EEF2 PLXNB2 TACSTD2 STRN4 MEPCE SCAF1 SH3GLB2 SEPTIN9 AQP3 PTBP1 ADGRF4 KRT1 LORICRIN CERS3 EPN3 CDC42BPG
GJB3 PTPA PKP1 NOP9 PKP3 PATL1 UPF1 SZRD1 CNOT3 TFAP2A KDM5C HOXC13 DLST F11R LRRC59 FLG2 SMG5 ANAPC2 CLUH DCAF15 SDC1 MAZ EIF4H SEC16A LMNB1
KRTDAP INCENP SP1 CAPNS2 HSPB1 CDH3 PCNX3 POLR2A SFN TMEM63B CALML5 RHOV CANT1 VAV2 CNOT1 GIPC1 GJB6 TRAF7 PPL CARM1 SMARCD2 HMG20B HDGF HNRNPUL1 SLC7A1
MTA1 PIP5K1A ZDHHC5 PHRF1 MINK1 CLCA2 NELFB CENPB TCF20 KRT14 PRPF19 TAOK2 NECTIN1 ALDH3B2 MKNK2 PGLYRP3 SACK1H TMEM250 ERGIC1 SUPT6H RARG NACC1 PRKCSH JUP LY6G6C
ZNF217 TRAF4 BLTP2 IGSF3 ESRP2 INTS1 KPLCE NFE2L1 SEC61A1 PSMD3 SENP3 LCE2C CDSN DSG1 KLF5 UBTF STK24 CAPNS1 SERPINB13 KHSRP TRIM28 ISY1-RAB43 DSP FBRS DMKN
TRIM29 PROM2 LMNB2 RAD23B DSC3 FBXL19 KRT10 HUWE1 KRT15 HDAC1 EVPL PRRC2A TCF3 LAD1 GRHL2 SCRIB BCL9L GATAD2A IRF6 ZNF750 WFDC5 RCC2 LARP1 ANKRD52 PRR12
PIEZO1 GNB2 CNOT12 CPSF7 ATXN2L ABCA12 ZNF598 TAF15 INPPL1 PTPRF HR ADAR SMARCD1 CDH1 PERP PLCB3 CAPN1 RAB35 LCE1C KDM2A NHSL3 SEMA3F ALOXE3 ADAM15 ERF
